Organism: Caenorhabditis elegans
Source: Alliance of Genome Resources disease annotations
Evidence codes: IEA electronic annotation

Associated genes (1):
- figo-1 (SAC domain-containing protein): implicated via orthology, IEA based on FIG4 (Dme), FIG4 (Hsa), FIG4 (Sce)

Disease: amyotrophic lateral sclerosis type 11
An amyotrophic lateral sclerosis that has material basis in mutation in the FIG4 gene on chromosome 6.
Identifier: DOID:0060202
Synonyms: ALS11; amyotrophic lateral sclerosis 11
Parent terms: is a amyotrophic lateral sclerosis
